Disease: antithrombin III deficiency
Species: Xenopus tropicalis
Database: Alliance of Genome Resources disease annotations
Description: A thrombophilia that is characterized by the tendency to form clots in the veins.
Identifier: DOID:3755
Synonyms: antithrombin 3 deficiencies; Antithrombin 3 Deficiency; ANTITHROMBIN DEFICIENCY; Antithrombin III Deficiencies; AT3D; AT III deficiency
Parent terms: is a autosomal dominant disease; is a autosomal recessive disease; is a thrombophilia; is a blood protein disease; is a Inherited Blood Coagulation Disease
Evidence codes: IEA electronic annotation

Associated genes (1):
- serpinc1 (serpin peptidase inhibitor, clade C (antithrombin), member 1): implicated via orthology, IEA based on SERPINC1 (Hsa); IEA based on SERPINC1 (Hsa), Serpinc1 (Mmu)
